Relations of Homo sapiens RNA5SP352 in curated interaction databases, through Pathway Commons

RNA5SP352 interacts with TRIM25 (BioGRID) [PMID 29117863].